Cell type: Myeloid cell, Skin
Species: Homo sapiens
Database: CellMarker 2.0
Cell Ontology: CL:0000763
Papers: Second-Strand Synthesis-Based Massively Parallel scRNA-Seq Reveals Cellular States and Molecular Features of Human Inflammatory Skin Pathologies. Immunity 2020 (PMID 33053333) | Allosteric inhibition of SHP2 uncovers aberrant TLR7 trafficking in aggravating psoriasis. EMBO molecular medicine 2021 (PMID 34936223) | Endothelial Phospholipase Cγ2 Improves Outcomes of Diabetic Ischemic Limb Rescue Following VEGF Therapy. Diabetes 2022 (PMID 35192691)
Tissue: Skin
Condition: normal

Marker genes (6):
- Lyz2: experiment (PMID 34936223)
- LYZ (lysozyme): experiment (PMID 35192691)
- CXCL8 (C-X-C motif chemokine ligand 8): experiment (PMID 35192691)
- IL1B (interleukin 1 beta): experiment (PMID 35192691)
- CD68 (CD68 molecule): experiment (PMID 33053333)
- CTSS (cathepsin S): experiment (PMID 33053333)
